Organism: Homo sapiens
Source: ChEA3 tissue library, hematopoietic
Content: genes co-expressed with the factor in samples of this tissue

Co-expressed genes (300):
EDN3 MREGP1 TRAV7 CTC-394G3.1 RP11-483E23.5 TOMM20P3 RP11-214J9.1 RP11-313I2.10 RPL37P21 GARIN3P1 KRTAP4-9 NMNAT1P2 WFDC6 DEFB136 OR1AA1P RPS26P49 OR7E102P SRD5A1P1 ANO3 RP11-265D19.7 AP000445.2 MAT2B PRAMEF35P FLYWCH1P1 OR6C2
AMTN C2orf69P2 RP11-537H15.4 RP11-369K17.2 RP11-647P12.2 SLC15A1 RP11-85D18.1 OR1E1 RPL12P41 RP11-529A4.10 PTH ZNF736P4Y RBMY3AP SHF RP13-177J6.4 RP11-757C15.4 RBMY1F RP11-291O7.1 RP11-411B10.5 SKP1P3 DEFB107B FDCSP DEFB107A TRIM43 GAB2
RP11-1082I11.2 OR3A3 PAX1 NKX3-2 NCOA4 RP11-446H18.1 RP11-123G9.1 PTP4A1P1 OR7E25P RP5-981L23.2 CFAP298 PCED1CP RP11-267J23.4 ZNF767P CRYZP2 RP11-702F3.2 USP9YP4 PTGDS FTLP19 OFD1P18Y KRT18P28 DAW1 RP11-255A11.4 CTD-2315A10.1 RP11-546B8.6
LRAT TRBV16 OR4C11 MARK2P11 DMRTB1 AC007677.2 NUDT19P3 CST13P OR6C3 RP11-163O19.11 RTKN2 VSTM2B SLC25A3P1 RP11-40B20.1 RP11-113K21.3 TJP1 RP11-744O11.2 RP11-385M4.3 IZUMO2 SMAGP OR5BH1P KRT18P25 AC098826.5 OR2S2 MTCO2P12
GSTA5 SMIM23 AC007322.1 OR1G1 IAPP ADIPOQ RP6-166C19.14 OR10Y1P RGSL1 ZC3H18 LSM3P2 TRIP4 SECISBP2L SGCE NKPD1 SLIT3 RPL13AP17 RP11-510P12.1 ANKRD20A3P RP11-166J5.1 NHERF2 OR2A12 RFC3P1 AHCYP4 RP11-484L7.2
LRRTM4 FEZ1 BP-2189O9.2 TAF9BP2 CTB-10G5.1 PPIAP32 MTCL2 RP5-1063M23.3 CYB5R2 PRAMEF20 ANKRD20A8P SPNS1 ASPA CCL16 PSPN RP11-703P11.1 AC009474.1 KRT89P TPK1 CLCN5 AC005041.11 AC079112.1 SLC25A1P1 PRAMEF30P ZFR2
MRM3 ACTP1 ARIH2P1 TRBV6-4 TRAPPC3L FGF2 UBTFL1 MGRN1 UGT3A2 CENPUP2 ATP5F1AP10 H2BW1 SHBG ANKRD20A17P RASGRF2 CACTIN ELAVL2 STAP1 COL6A4P1 DUSP8P1 RPUSD3 ASB4 SEPTIN14 AC027612.4 CCDC116
ANKRD18DP HNRNPA1P40 RPL19P18 RBM22P3 MTND4P29 MRPL15P1 CCDC60 ZBTB38 RP3-378P9.2 RP11-33O4.2 SLC9A4 FBXO36P1 RP11-1H8.4 CT47A12 PANX3 FGFR2 DGKK FZD9 CFD SMCO3 RP4-809F18.1 PCOTH RP11-467J12.4 RMDN1 AMER3
GPR33 AB019438.66 CMC2 ADAM21P1 OR5M14P RP11-586D19.1 COL23A1 NEK2P4 SCO1 FNTA INMT LL22NC03-22A12.9 CTNNA2 PTGER1 GSTA2 GDPGP1 LRFN4 RP11-399L7.3 SERAC1 SHROOM4 AC073069.2 CYB5AP4 ZNF566 SERTAD4BP NAMPTP1
KIF12 PLS1 ZNF444P1 CYLC2 OR6C64P COX5BP3 GEMIN6 CLRN1 RP11-762H8.2 GPATCH2L SEMA5B AC006335.2 ZNF621 TMEM41A TNFRSF4 TRAV28 ERBB2 AC008686.1 NQO1 WIPI1 BSNDP4 MAGEB4 LCN12 OR5K3 MROH2A
FTH1P19 ZSWIM1 CDH22 PRR23D1 MTRFR FDXACB1 OR51N1P KLF2P2 ADAM15 PGAM1P4 PRRT4 AK9 RP11-536C10.3 RP11-124D2.7 SMG9 RP11-401E5.2 LPO DUSP12P1 RPL35AP RP11-179H18.8 MRPS35P3 KRT18P27 OCA2 RP11-795A2.3 HGFAC
C10orf90 LGALS12 ANKRD42 MTAPP1 IL17RE CTCFL TRPM5 MTND2P12 DEFA7P CD3D NDST4 WHAMMP2 TNPO1P3 PCSK4 RNF103-CHMP3 OR51F4P HIBCH KCNH6 MIPOL1 HSD17B1 CCDC90B GS1-259H13.7 ARMH1 EVA1B OR1E3

Transcription factor: SOX1 (SRY-box transcription factor 1)
